Homologous recombination repair of replication-independent double-strand breaks
Homo sapiens, Harmonizome dataset Reactome Pathways

Set type: pathway
Association: protein-pathway associations from curated pathways
Measurement: association by literature curation

Genes (17):
- LIG1 (DNA ligase 1)
- APEX1 (apurinic/apyrimidinic endodeoxyribonuclease 1)
- H2AX (H2A.X variant histone)
- RPA1 (replication protein A1)
- RPA2 (replication protein A2)
- ATM (ATM serine/threonine kinase)
- RPA3 (replication protein A3)
- BRIP1 (BRCA1 interacting DNA helicase 1)
- MDC1 (mediator of DNA damage checkpoint 1)
- RAD51 (RAD51 recombinase)
- RAD52 (RAD52 DNA repair protein)
- RAD50 (RAD50 double strand break repair protein)
- BRCA1 (BRCA1 DNA repair associated)
- MRE11 (MRE11 double strand break repair nuclease)
- TP53BP1 (tumor protein p53 binding protein 1)
- BRCA2 (BRCA2 DNA repair associated)
- NBN (nibrin)
